Organism: Homo sapiens
Source: RegNetwork

Targets (109):
ABL1 ACTRT3 AGBL5 AIF1L ALOXE3 ANG ANKRD30BL ARHGEF39 B4GAT1 BCR BORCS6 BRMS1 CCDC107 CCDC116 CCDC136 CDC45 CFAP418 CNN2 CRKL CSNK2A1 DGCR8 DPP9 FANK1 FBXW4P1 FMC1
GSTA4 H2AC17 H2BC17 H4C8 HCG11 HES7 HIRA HMGN4 HSPA6 IGLL5 ILF2 KIF5C KNL1 LAMC3 LASP1 LINC00324 LINC01623 LTA4H MAPK1 MDM4 MED16 MPZL1 MRPL40 MTRNR2L1 MYC
MYNN NBPF1 NDUFS7 NPR1 NUP214 OPN1SW OR2B2 PCGF2 PCYOX1 PDE4DIP PI4KA PLXDC1 POLG POLR3E POLR3F PPIL2 PPP6R3 PRAME PRAME-AS PRMT5 PSMA3 PSMB3 RAB11A RAB36 RB1
RNASE4 RNU6ATAC ROCK1P1 RS1 RSPH14 SACM1L SDF2L1 SEC22B SERPIND1 SHF SIT1 SLC13A3 SLC7A2 SNAP29 TERC TIA1 TMEM259 TOP3B TP53 TRIM41 TRIM48 TRIM7 UBC VTRNA1-1 VTRNA1-2
VTRNA1-3 YDJC YPEL1 ZBTB43 ZNF184 ZNF280A ZNF280B ZNF595 ZNF718

Regulator: BDP1 (BDP1 general transcription factor IIIB subunit)
